miR-204 (microRNA 204)
Homo sapiens, LncTarD

Negatively regulated targets (1):
- HOTTIP (HOXA distal transcript antisense RNA): Hepatocellular carcinoma, sponge, tumorigenesis(-);cancer progression(-); PMID 26710269, 29535540
